Organism: Rattus norvegicus
Source: PathWhiz, Enrichment Map gene sets
Note: members projected from human orthologs

Genes (11):
Aldob, Fbp2, Gpi, H6pd, Pfkm, Prpsap1, Rbks, Rpe, Rpia, Taldo1, Tktl1

Pathway: Pentose Phosphate Pathway
Identifier: PW064563
